# PALD1

Organism: Homo sapiens
Source: miEAA, miRTarBase mature

microRNAs (33):
- hsa-miR-3127-3p
- hsa-let-7a-5p
- hsa-miR-140-3p
- hsa-miR-5193
- hsa-miR-4329
- hsa-miR-5004-5p
- hsa-miR-6856-5p
- hsa-miR-155-5p
- hsa-miR-6829-3p
- hsa-miR-1234-3p
- hsa-miR-6749-3p
- hsa-miR-3200-5p
- hsa-miR-607
- hsa-miR-1305
- hsa-let-7b-5p
- hsa-miR-3175
- hsa-miR-5703
- hsa-miR-6761-5p
- hsa-miR-6832-3p
- hsa-miR-1253
- hsa-miR-4516
- hsa-miR-4251
- hsa-miR-4665-3p
- hsa-miR-7107-5p
- hsa-miR-6878-5p
- hsa-miR-4434
- hsa-miR-6758-5p
- hsa-miR-3671
- hsa-miR-6756-3p
- hsa-miR-197-3p
- hsa-miR-5197-3p
- hsa-miR-6791-3p
- hsa-miR-196b-5p
